Unkl
Mus musculus, miEAA, NPInter mature

microRNAs (14):
- mmu-miR-142a-3p
- mmu-miR-27a-3p
- mmu-miR-6539
- mmu-miR-101a-3p
- mmu-miR-27b-3p
- mmu-miR-320-3p
- mmu-miR-471-5p
- mmu-miR-505-3p
- mmu-miR-144-3p
- mmu-miR-802-5p
- mmu-miR-9-3p
- mmu-miR-128-3p
- mmu-miR-340-3p
- mmu-miR-218-1-3p
